Abnormal fingernail morphology
Homo sapiens, Human Phenotype Ontology gene annotations

An abnormality of the fingernails.

Identifier: HP:0001231
Synonyms: Abnormal fingernails; Abnormality of the fingernails
Parent terms: is a Abnormal nail morphology
Child terms with annotated genes: Hypoplastic fingernail (52); Dystrophic fingernails (33); Ridged fingernail (8); Thin fingernail (2); Onycholysis of fingernails (2); Fingernail dysplasia (16)

Genes with this phenotype in their diseases (99):
- WDR19 (WD repeat domain 19): Cranioectodermal dysplasia (ORPHA:1515, very frequent)
- AFF4 (ALF transcription elongation factor 4): Cognitive impairment-coarse facies-heart defects-obesity-pulmonary involvement-short stature-skeletal dysplasia syndrome (ORPHA:444077, occasional)
- HRAS (HRas proto-oncogene, GTPase): Costello syndrome (ORPHA:3071, very frequent)
- GTF2IRD2 (GTF2I repeat domain containing 2): Williams syndrome (ORPHA:904, frequent)
- PARN (poly(A)-specific ribonuclease): Dyskeratosis congenita (ORPHA:1775, very frequent)
- PEX6 (peroxisomal biogenesis factor 6): Deafness-enamel hypoplasia-nail defects syndrome (ORPHA:3220, very frequent)
- NHP2 (NHP2 ribonucleoprotein): Dyskeratosis congenita (ORPHA:1775, very frequent)
- KRT5 (keratin 5): Dowling-Degos disease (ORPHA:79145, occasional); Autosomal recessive generalized epidermolysis bullosa simplex (ORPHA:89838, frequent)
- GDF5 (growth differentiation factor 5): Brachydactyly type C (ORPHA:93384, frequent)
- DYNC2LI1 (dynein cytoplasmic 2 light intermediate chain 1): Ellis-Van Creveld syndrome (ORPHA:289, very frequent)
- TBL2 (transducin beta like 2): Williams syndrome (ORPHA:904, frequent)
- WDR35 (WD repeat domain 35): Cranioectodermal dysplasia (ORPHA:1515, very frequent)
- SF3B1 (splicing factor 3b subunit 1): Acquired idiopathic sideroblastic anemia (ORPHA:75564, occasional)
- NCF1 (neutrophil cytosolic factor 1): Williams syndrome (ORPHA:904, frequent)
- EVC (EvC ciliary complex subunit 1): Ellis-Van Creveld syndrome (ORPHA:289, very frequent); Acrofacial dysostosis, Weyers type (ORPHA:952, very frequent)
- TMEM270 (transmembrane protein 270): Williams syndrome (ORPHA:904, frequent)
- MSX1 (msh homeobox 1): Hypodontia-dysplasia of nails syndrome (ORPHA:2228, very frequent)
- PPP1CB (protein phosphatase 1 catalytic subunit beta): Noonan syndrome-like disorder with loose anagen hair (ORPHA:2701, occasional)
- GJA1 (gap junction protein alpha 1): Oculodentodigital dysplasia (ORPHA:2710, frequent)
- CTSC (cathepsin C): Papillon-Lefèvre syndrome (ORPHA:678, very frequent)
- STX1A (syntaxin 1A): Williams syndrome (ORPHA:904, frequent)
- EIF4H (eukaryotic translation initiation factor 4H): Williams syndrome (ORPHA:904, frequent)
- IL17F (interleukin 17F): Chronic mucocutaneous candidiasis (ORPHA:1334, very frequent)
- USB1 (U6 snRNA biogenesis phosphodiesterase 1): Dyskeratosis congenita (ORPHA:1775, very frequent)
- KRT1 (keratin 1): Epidermolytic palmoplantar keratoderma (ORPHA:2199, frequent)
- HPGD (15-hydroxyprostaglandin dehydrogenase): Pachydermoperiostosis (ORPHA:2796, frequent)
- VPS37D (VPS37D subunit of ESCRT-I): Williams syndrome (ORPHA:904, frequent)
- RTEL1 (regulator of telomere elongation helicase 1): Dyskeratosis congenita (ORPHA:1775, very frequent)
- INPPL1 (inositol polyphosphate phosphatase like 1): Schneckenbecken dysplasia (ORPHA:3144, frequent)
- KRT16 (keratin 16): Epidermolytic palmoplantar keratoderma (ORPHA:2199, frequent)
- MACROH2A1 (macroH2A.1 histone): Brachydactyly-elbow wrist dysplasia syndrome (ORPHA:1275, very frequent)
- GTF2IRD1 (GTF2I repeat domain containing 1): Williams syndrome (ORPHA:904, frequent)
- COL7A1 (collagen type VII alpha 1 chain): Localized dystrophic epidermolysis bullosa, pretibial form (ORPHA:79410, frequent)
- DKC1 (dyskerin pseudouridine synthase 1): Dyskeratosis congenita (ORPHA:1775, very frequent)
- SHOC2 (SHOC2 leucine rich repeat scaffold protein): Noonan syndrome-like disorder with loose anagen hair (ORPHA:2701, occasional)
- PERP (p53 apoptosis effector related to PMP22): Mutilating palmoplantar keratoderma with periorificial keratotic plaques (ORPHA:659, very frequent)
- CTC1 (CST telomere replication complex component 1): Dyskeratosis congenita (ORPHA:1775, very frequent)
- IFT52 (intraflagellar transport 52): Cranioectodermal dysplasia (ORPHA:1515, very frequent)
- LIMK1 (LIM domain kinase 1): Williams syndrome (ORPHA:904, frequent)
- SUZ12 (SUZ12 polycomb repressive complex 2 subunit): Weaver syndrome (ORPHA:3447, very frequent)
- TYMS (thymidylate synthetase): Dyskeratosis congenita (ORPHA:1775, very frequent)
- IL17RC (interleukin 17 receptor C): Chronic mucocutaneous candidiasis (ORPHA:1334, very frequent)
- CTNNB1 (catenin beta 1): Acrofacial dysostosis, Weyers type (ORPHA:952, very frequent)
- CLEC7A (C-type lectin domain containing 7A): Chronic mucocutaneous candidiasis (ORPHA:1334, very frequent)
- FKBP6 (FKBP prolyl isomerase family member 6 (inactive)): Williams syndrome (ORPHA:904, frequent)
- KRT14 (keratin 14): Autosomal recessive generalized epidermolysis bullosa simplex (ORPHA:89838, frequent)
- ELN (elastin): Williams syndrome (ORPHA:904, frequent)
- TERC (telomerase RNA component): Dyskeratosis congenita (ORPHA:1775, very frequent)
- IL17RA (interleukin 17 receptor A): Chronic mucocutaneous candidiasis (ORPHA:1334, very frequent)
- KRT9 (keratin 9): Epidermolytic palmoplantar keratoderma (ORPHA:2199, frequent)
- CLIP2 (CAP-Gly domain containing linker protein 2): Williams syndrome (ORPHA:904, frequent)
- GNA11 (G protein subunit alpha 11): Autosomal dominant hypocalcemia (ORPHA:428, frequent)
- TERT (telomerase reverse transcriptase): Dyskeratosis congenita (ORPHA:1775, very frequent)
- TBC1D24 (TBC1 domain family member 24): DOORS syndrome (ORPHA:79500, very frequent)
- BAZ1B (bromodomain adjacent to zinc finger domain 1B): Williams syndrome (ORPHA:904, frequent)
- EDAR (ectodysplasin A receptor): Autosomal recessive hypohidrotic ectodermal dysplasia (ORPHA:248, very frequent); Autosomal dominant hypohidrotic ectodermal dysplasia (ORPHA:1810, frequent)
- NPM1 (nucleophosmin 1): Dyskeratosis congenita (ORPHA:1775, very frequent)
- SLCO2A1 (solute carrier organic anion transporter family member 2A1): Pachydermoperiostosis (ORPHA:2796, frequent)
- CSTB (cystatin B): Autosomal recessive hypohidrotic ectodermal dysplasia (ORPHA:248, very frequent)
- EDARADD (EDAR associated via death domain): Autosomal recessive hypohidrotic ectodermal dysplasia (ORPHA:248, very frequent); Autosomal dominant hypohidrotic ectodermal dysplasia (ORPHA:1810, frequent)
- MBTPS2 (membrane bound transcription factor peptidase, site 2): Mutilating palmoplantar keratoderma with periorificial keratotic plaques (ORPHA:659, very frequent)
- ACD (ACD shelterin complex subunit and telomerase recruitment factor): Dyskeratosis congenita (ORPHA:1775, very frequent)
- GLI1 (GLI family zinc finger 1): Ellis-Van Creveld syndrome (ORPHA:289, very frequent)
- GTF2I (general transcription factor IIi): Williams syndrome (ORPHA:904, frequent)
- PEX1 (peroxisomal biogenesis factor 1): Deafness-enamel hypoplasia-nail defects syndrome (ORPHA:3220, very frequent)
- POFUT1 (protein O-fucosyltransferase 1): Dowling-Degos disease (ORPHA:79145, occasional)
- NOTCH2 (notch receptor 2): Hajdu-Cheney syndrome (ORPHA:955, frequent)
- CASR (calcium sensing receptor): Autosomal dominant hypocalcemia (ORPHA:428, frequent)
- TRAF3IP2 (TRAF3 interacting protein 2): Chronic mucocutaneous candidiasis (ORPHA:1334, very frequent)
- ATP6V1B2 (ATPase H+ transporting V1 subunit B2): DOORS syndrome (ORPHA:79500, very frequent)
- PRKACB (protein kinase cAMP-activated catalytic subunit beta): Ellis-Van Creveld syndrome (ORPHA:289, very frequent)
- NSD1 (nuclear receptor binding SET domain protein 1): Weaver syndrome (ORPHA:3447, very frequent)
- DNAJC30 (DnaJ heat shock protein family (Hsp40) member C30): Williams syndrome (ORPHA:904, frequent)
- POGLUT1 (protein O-glucosyltransferase 1): Dowling-Degos disease (ORPHA:79145, occasional)
- PEPD (peptidase D): Prolidase deficiency (ORPHA:742, frequent)
- TET2 (tet methylcytosine dioxygenase 2): Acquired idiopathic sideroblastic anemia (ORPHA:75564, occasional)
- LRP6 (LDL receptor related protein 6): Autosomal dominant hypohidrotic ectodermal dysplasia (ORPHA:1810, frequent)
- PSENEN (presenilin enhancer, gamma-secretase subunit): Dowling-Degos disease (ORPHA:79145, occasional)
- TINF2 (TERF1 interacting nuclear factor 2): Dyskeratosis congenita (ORPHA:1775, very frequent)
- EZH2 (enhancer of zeste 2 polycomb repressive complex 2 subunit): Weaver syndrome (ORPHA:3447, very frequent)
- BMPR1B (bone morphogenetic protein receptor type 1B): Brachydactyly type C (ORPHA:93384, frequent)
- SLC35D1 (solute carrier family 35 member D1): Schneckenbecken dysplasia (ORPHA:3144, frequent)
- IFT122 (intraflagellar transport 122): Cranioectodermal dysplasia (ORPHA:1515, very frequent)
- EVC2 (EvC ciliary complex subunit 2): Ellis-Van Creveld syndrome (ORPHA:289, very frequent); Acrofacial dysostosis, Weyers type (ORPHA:952, very frequent)
- WRAP53 (WD repeat containing antisense to TP53): Dyskeratosis congenita (ORPHA:1775, very frequent)
- WNT10A (Wnt family member 10A): Autosomal recessive hypohidrotic ectodermal dysplasia (ORPHA:248, very frequent)
- BUD23 (BUD23 rRNA methyltransferase and ribosome maturation factor): Williams syndrome (ORPHA:904, frequent)
- KCTD1 (potassium channel tetramerization domain containing 1): Scalp-ear-nipple syndrome (ORPHA:2036, frequent)
- TRPV3 (transient receptor potential cation channel subfamily V member 3): Mutilating palmoplantar keratoderma with periorificial keratotic plaques (ORPHA:659, very frequent)
- TRAF6 (TNF receptor associated factor 6): Autosomal dominant hypohidrotic ectodermal dysplasia (ORPHA:1810, frequent)
- KDF1 (keratinocyte differentiation factor 1): Autosomal dominant hypohidrotic ectodermal dysplasia (ORPHA:1810, frequent)
- TBX3 (T-box transcription factor 3): Ulnar-mammary syndrome (ORPHA:3138, very frequent)
- IFT43 (intraflagellar transport 43): Cranioectodermal dysplasia (ORPHA:1515, very frequent)
- NOP10 (NOP10 ribonucleoprotein): Dyskeratosis congenita (ORPHA:1775, very frequent)
- PLCD1 (phospholipase C delta 1): Leukonychia totalis (ORPHA:2387, very frequent)
- PRKACA (protein kinase cAMP-activated catalytic subunit alpha): Ellis-Van Creveld syndrome (ORPHA:289, very frequent)
- PITX1 (paired like homeodomain 1): Brachydactyly-elbow wrist dysplasia syndrome (ORPHA:1275, very frequent)
- METTL27 (methyltransferase like 27): Williams syndrome (ORPHA:904, frequent)
- RFC2 (replication factor C subunit 2): Williams syndrome (ORPHA:904, frequent)

Genes in whose patients this phenotype was looked for and not seen (2):
- ADAM17 (ADAM metallopeptidase domain 17): hypotrichosis 16 (OMIM:621490, 0/7)
- PAX9 (paired box 9): tooth agenesis, selective, 3 (OMIM:604625, 0/5)

Further genes annotated to more specific terms (94):
AARS1, ARHGAP31, ARID1A, ARID1B, ARID2, BMPER, BRAF, CARS1, CCDC22, CDKN1C, CENPT, COL11A1, COL11A2, COL17A1, DBR1, DLL4, DOCK6, DPF2, DPYSL5, DVL1, DVL3, EFNB1, EOGT, ERCC2, ERCC3,
ERI1, FBXO28, FGFR2, FZD2, GTF2E2, GTF2H5, HLA-B, HMGA2, HOXC13, HYMAI, IGF2, IL11RA, ITGB4, KCNH1, KCNN3, KIF1A, KRAS, KRT17, KRT6A, KRT6B, KRT74, LMNA, LMX1B, LRP4, MAP2K1,
MAP2K2, MPLKIP, NECTIN1, NOTCH1, NXN, PGAP2, PIGF, PIGN, PIGO, PKP1, PLAG1, PLAGL1, PLEC, PTDSS1, RBPJ, RETREG1, RNF113A, RNU12, ROR2, RPS6KA3, RUNX2, SCN9A, SHOX, SLC39A4, SMARCA4,
SMARCB1, SMARCC2, SMARCD1, SMARCE1, SOST, SOX11, SOX4, STAT3, TARS1, TFAP2A, TP63, TWIST2, VPS35L, WASHC5, WNK1, WNT5A, ZBTB20, ZMPSTE24, ZNF462
